# cAMP-dependent protein kinase complex

Organism: Dictyostelium discoideum
Source: Gene Ontology annotations
Aspect: cellular component
Evidence codes: IBA biological aspect of ancestor; IDA direct assay; IEA electronic annotation

An enzyme complex, composed of regulatory and catalytic subunits, that catalyzes protein phosphorylation. Inactive forms of the enzyme have two regulatory chains and two catalytic chains; activation by cAMP produces two active catalytic monomers and a regulatory dimer.

Genes annotated directly (6):
- pdeD (beta-lactamase domain-containing protein): part of, IEA; IBA
- pkaC (PKA family protein kinase): is active in, IDA PMID:26485773 | part of, IDA PMID:26485773; IBA
- pkaD (PKA family protein kinase): part of, IBA
- pkaR (protein kinase A regulatory subunit): part of, IDA PMID:26485773; IEA; IBA
- pdeE (beta-lactamase domain-containing protein): part of, IEA; IBA
- DDB_G0284029 (PKA family protein kinase): part of, IBA

Identifier: GO:0005952
Synonyms: 3',5' cAMP-dependent protein kinase complex; 3',5'-cAMP-dependent protein kinase complex; adenosine 3',5'-cyclophosphate-dependent protein kinase complex; cyclic AMP-dependent protein kinase complex
Parent terms: is a intracellular protein-containing complex; is a serine/threonine protein kinase complex
